# small saphenous vein

Organism: Homo sapiens
Source: Harmonizome dataset TISSUES Text-mining Tissue Protein Expression Evidence Scores
Set type: tissue
Association: protein-tissue associations from automated text-mining of biomedical literature
Measurement: association by text-mining

The small saphenous vein runs behind the outer malleolus (the protuberance on the outside of the ankle joint), comes up the back of the leg and joins the popliteal vein in the space behind the knee (the popliteal space). (BRENDA Tissue and Enzyme Source Ontology, BTO_0003272)

Genes (13):
EVL CDK5RAP3 PARVA KLK1 TAF8 PER1 SH3BP5 F5 PROS1 PF4 THBD SERPINC1 F8
